# transition metal ion transmembrane transporter activity

Organism: Sus scrofa
Source: Gene Ontology annotations
Aspect: molecular function
Evidence codes: IEA electronic annotation

Enables the transfer of transition metal ions from one side of a membrane to the other. A transition metal is an element whose atom has an incomplete d-subshell of extranuclear electrons, or which gives rise to a cation or cations with an incomplete d-subshell. Transition metals often have more than one valency state. Biologically relevant transition metals include vanadium, manganese, iron, copper, cobalt, nickel, molybdenum and silver.

Genes annotated directly (1):
- SLC11A1 (solute carrier family 11 member 1): enables, IEA

Further genes annotated to more specific terms (33):
- A0A8W4FMP0
- ATP2C1 (ATPase secretory pathway Ca2+ transporting 1)
- ATP2C2 (ATPase secretory pathway Ca2+ transporting 2)
- ATP7A (ATPase copper transporting alpha)
- ATP7B (ATPase copper transporting beta)
- MMGT1 (membrane magnesium transporter 1)
- SLC25A28 (solute carrier family 25 member 28)
- SLC25A37 (solute carrier family 25 member 37)
- SLC30A2 (solute carrier family 30 member 2)
- SLC30A3 (solute carrier family 30 member 3)
- SLC30A4 (solute carrier family 30 member 4)
- SLC30A5 (solute carrier family 30 member 5)
- SLC30A6 (solute carrier family 30 member 6)
- SLC30A7 (solute carrier family 30 member 7)
- SLC30A8 (solute carrier family 30 member 8)
- SLC31A1 (solute carrier family 31 member 1)
- SLC31A2 (solute carrier family 31 member 2)
- SLC39A1 (solute carrier family 39 member 1)
- SLC39A10 (solute carrier family 39 member 10)
- SLC39A11 (solute carrier family 39 member 11)
- SLC39A12 (solute carrier family 39 member 12)
- SLC39A13 (solute carrier family 39 member 13)
- SLC39A14 (solute carrier family 39 member 14)
- SLC39A2 (solute carrier family 39 member 2)
- SLC39A4 (solute carrier family 39 member 4)
- SLC39A5 (solute carrier family 39 member 5)
- SLC39A7 (solute carrier family 39 member 7)
- SLC39A8 (solute carrier family 39 member 8)
- SLC39A9 (solute carrier family 39 member 9)
- SLC40A1 (solute carrier family 40 member 1)
- TMEM165 (transmembrane protein 165)
- TRPM2 (transient receptor potential cation channel subfamily M member 2)
- TRPM7 (transient receptor potential cation channel subfamily M member 7)

Identifier: GO:0046915
Parent terms: is a metal ion transmembrane transporter activity
Child terms with annotated genes: copper ion transmembrane transporter activity (5); iron ion transmembrane transporter activity (6); manganese ion transmembrane transporter activity (5); zinc ion transmembrane transporter activity (21); silver ion transmembrane transporter activity (1); cadmium ion transmembrane transporter activity (1); cobalt ion transmembrane transporter activity (1)
